Organism: Homo sapiens
Source: miEAA, NPInter mature

microRNAs (6):
- hsa-miR-138-2-3p
- hsa-miR-185-3p
- hsa-miR-370-3p
- hsa-miR-4306
- hsa-miR-4644
- hsa-miR-6893-3p

microRNA set: OSBPL7
